Gene list: PMC7668098-pnas.2011884117.sd16.xlsx-Glu Conc Hu-down GREs Genes-Genename
Species: Homo sapiens
Database: Enrichr library Rummagene signatures
Study: PMC7668098
Set type: gene sets mined from supplementary tables of open-access papers
Resource: https://rummagene.com/

Labelled down (69):
- IGFBPL1 (insulin like growth factor binding protein like 1)
- ANP32CP (acidic nuclear phosphoprotein 32 family member C, pseudogene)
- TCIRG1 (T cell immune regulator 1, ATPase H+ transporting V0 subunit a3)
- PREX1 (phosphatidylinositol-3,4,5-trisphosphate dependent Rac exchange factor 1)
- DGKG (diacylglycerol kinase gamma)
- FAM170A (family with sequence similarity 170 member A)
- TSPYL5 (TSPY like 5)
- OPALIN (oligodendrocytic myelin paranodal and inner loop protein)
- MT2A (metallothionein 2A)
- HMCN2 (hemicentin 2)
- ABCC3 (ATP binding cassette subfamily C member 3)
- FZD7 (frizzled class receptor 7)
- RHOB (ras homolog family member B)
- NHSL3 (NHS like 3)
- UBE2L5 (ubiquitin conjugating enzyme E2 L5)
- P4HA3 (prolyl 4-hydroxylase subunit alpha 3)
- JMJD7-PLA2G4B (JMJD7-PLA2G4B readthrough)
- OAS3 (2'-5'-oligoadenylate synthetase 3)
- NEK5 (NIMA related kinase 5)
- CA12 (carbonic anhydrase 12)
- RGS22 (regulator of G protein signaling 22)
- HPN (hepsin)
- KIF7 (kinesin family member 7)
- SYN2 (synapsin II)
- MPC2 (mitochondrial pyruvate carrier 2)
- LGALS3 (galectin 3)
- ANP32A (acidic nuclear phosphoprotein 32 family member A)
- ANXA5 (annexin A5)
- KCNN3 (potassium calcium-activated channel subfamily N member 3)
- ENPP2 (ectonucleotide pyrophosphatase/phosphodiesterase 2)
- GREB1L (GREB1 like retinoic acid receptor coactivator)
- SERPINB1 (serpin family B member 1)
- JAG1 (jagged canonical Notch ligand 1)
- RNF144B (ring finger protein 144B)
- ADGRD1 (adhesion G protein-coupled receptor D1)
- DACT2 (dishevelled binding antagonist of beta catenin 2)
- RNF130 (ring finger protein 130)
- DUSP16 (dual specificity phosphatase 16)
- SIRPB1 (signal regulatory protein beta 1)
- PBX1 (PBX homeobox 1)
- ANKEF1 (ankyrin repeat and EF-hand domain containing 1)
- SIRPG (signal regulatory protein gamma)
- ZC3H6 (zinc finger CCCH-type containing 6)
- LIPG (lipase G, endothelial type)
- ALPK3 (alpha kinase 3)
- GLT1D1 (glycosyltransferase 1 domain containing 1)
- PARP4 (poly(ADP-ribose) polymerase family member 4)
- BCL2L11 (BCL2 like 11)
- NET1 (neuroepithelial cell transforming 1)
- TACR3 (tachykinin receptor 3)
- IRAK3 (interleukin 1 receptor associated kinase 3)
- MT1X (metallothionein 1X)
- FAM43A (family with sequence similarity 43 member A)
- PLA2G4B (phospholipase A2 group IVB)
- GMPR (guanosine monophosphate reductase)
- UBE2L3 (ubiquitin conjugating enzyme E2 L3)
- ATF2 (activating transcription factor 2)
- CCDC181 (coiled-coil domain containing 181)
- EEF1AKMT1 (EEF1A lysine methyltransferase 1)
- HS6ST3 (heparan sulfate 6-O-sulfotransferase 3)
- RNF38 (ring finger protein 38)
- OPLAH (5-oxoprolinase, ATP-hydrolysing)
- LPAR6 (lysophosphatidic acid receptor 6)
- F13A1 (coagulation factor XIII A chain)
- CPLANE2 (ciliogenesis and planar polarity effector complex subunit 2)
- ECM1 (extracellular matrix protein 1)
- HAAO (3-hydroxyanthranilate 3,4-dioxygenase)
- VRK2 (VRK serine/threonine kinase 2)
- SRL (sarcalumenin)
